# Abnormal pupil morphology

Organism: Homo sapiens
Source: Human Phenotype Ontology gene annotations

An abnormality of the pupil.

Genes with this phenotype in their diseases (20):
- ZEB2 (zinc finger E-box binding homeobox 2): Mowat-Wilson syndrome due to a ZEB2 point mutation (ORPHA:261552, occasional)
- SALL4 (spalt like transcription factor 4): Duane retraction syndrome (ORPHA:233, occasional)
- PMP22 (peripheral myelin protein 22): Charcot-Marie-Tooth disease type 1E (ORPHA:90658, frequent)
- MAFB (MAF bZIP transcription factor B): Duane retraction syndrome (ORPHA:233, occasional)
- STIM1 (stromal interaction molecule 1): myopathy, tubular aggregate, 1 (OMIM:160565, occasional)
- KRT25 (keratin 25): Woolly hair (ORPHA:170, occasional)
- NDP (norrin cystine knot growth factor NDP): Norrie disease (ORPHA:649, occasional)
- KRT71 (keratin 71): Woolly hair (ORPHA:170, occasional)
- ELP1 (elongator acetyltransferase complex subunit 1): Familial dysautonomia (ORPHA:1764, very frequent)
- AP3D1 (adaptor related protein complex 3 subunit delta 1): X-linked recessive ocular albinism (ORPHA:54, very frequent)
- KRT74 (keratin 74): Woolly hair (ORPHA:170, occasional)
- PIK3R1 (phosphoinositide-3-kinase regulatory subunit 1): SHORT syndrome (ORPHA:3163, frequent)
- CHN1 (chimerin 1): Duane retraction syndrome (ORPHA:233, occasional)
- GPR143 (G protein-coupled receptor 143): X-linked recessive ocular albinism (ORPHA:54, very frequent)
- PHOX2B (paired like homeobox 2B): Hirschsprung disease-ganglioneuroblastoma syndrome (ORPHA:2151, very frequent)
- OCRL (OCRL inositol polyphosphate-5-phosphatase): Oculocerebrorenal syndrome of Lowe (ORPHA:534, very frequent)
- LPAR6 (lysophosphatidic acid receptor 6): Woolly hair (ORPHA:170, occasional)
- PTEN (phosphatase and tensin homolog): Proteus-like syndrome (ORPHA:2969, very frequent)
- LIPH (lipase H): Woolly hair (ORPHA:170, occasional)
- MPZ (myelin protein zero): Charcot-Marie-Tooth disease type 1B (ORPHA:101082, frequent)

Genes in whose patients this phenotype was looked for and not seen (1):
- WSB2 : Luo-Agrawal neurodevelopmental syndrome (OMIM:621552, 0/4)

Further genes annotated to more specific terms (59):
- KIF21A (kinesin family member 21A)
- VSX1 (visual system homeobox 1)
- TUBB3 (tubulin beta 3 class III)
- GRHL2 (grainyhead like transcription factor 2)
- TUBB2B (tubulin beta 2B class IIb)
- TINF2 (TERF1 interacting nuclear factor 2)
- PCYT1A (phosphate cytidylyltransferase 1A, choline)
- FOXC1 (forkhead box C1)
- FGFRL1 (fibroblast growth factor receptor like 1)
- OVOL2 (ovo like zinc finger 2)
- MAB21L2 (mab-21 like 2)
- TUBA1A (tubulin alpha 1a)
- AAAS (aladin WD repeat nucleoporin)
- CTBP1 (C-terminal binding protein 1)
- SIN3A (SIN3 transcription regulator family member A)
- COL25A1 (collagen type XXV alpha 1 chain)
- TMEM67 (transmembrane protein 67)
- WT1 (WT1 transcription factor)
- RB1 (RB transcriptional corepressor 1)
- DDX6 (DEAD-box helicase 6)
- FZD4 (frizzled class receptor 4)
- ATOH7 (atonal bHLH transcription factor 7)
- GFAP (glial fibrillary acidic protein)
- PHOX2A (paired like homeobox 2A)
- GMPPA (GDP-mannose pyrophosphorylase A)
- FBN1 (fibrillin 1)
- CPAMD8 (C3 and PZP like alpha-2-macroglobulin domain containing 8)
- GJA1 (gap junction protein alpha 1)
- LETM1 (leucine zipper and EF-hand containing transmembrane protein 1)
- ZEB1 (zinc finger E-box binding homeobox 1)
- AMOTL1 (angiomotin like 1)
- NSD2 (nuclear receptor binding SET domain protein 2)
- ARL6IP6 (ARF like GTPase 6 interacting protein 6)
- HYAL2 (hyaluronidase 2)
- LAMB2 (laminin subunit beta 2)
- ITPR1 (inositol 1,4,5-trisphosphate receptor type 1)
- HRAS (HRas proto-oncogene, GTPase)
- COL18A1 (collagen type XVIII alpha 1 chain)
- SH3TC2 (SH3 domain and tetratricopeptide repeats 2)
- LRP5 (LDL receptor related protein 5)
- RHOA (ras homolog family member A)
- KCTD1 (potassium channel tetramerization domain containing 1)
- COL8A2 (collagen type VIII alpha 2 chain)
- RBP4 (retinol binding protein 4)
- COL4A1 (collagen type IV alpha 1 chain)
- TONSL (tonsoku like, DNA repair protein)
- TBX2 (T-box transcription factor 2)
- CPLX1 (complexin 1)
- SPOUT1 (SPOUT domain containing methyltransferase 1)
- OTX2 (orthodenticle homeobox 2)
- WHCR (Wolf-Hirschhorn syndrome)
- TRPM3 (transient receptor potential cation channel subfamily M member 3)
- GNA11 (G protein subunit alpha 11)
- PAX6 (paired box 6)
- ADAMTSL4 (ADAMTS like 4)
- POMT2 (protein O-mannosyltransferase 2)
- WSB2 (WD repeat and SOCS box containing 2)
- PITX2 (paired like homeodomain 2)
- LOXL1 (lysyl oxidase like 1)

Identifier: HP:0000615
Synonyms: Abnormal pupillary morphology; Abnormality of the pupil; Pupillary abnormalities; Pupillary abnormality
Parent terms: is a Abnormality iris morphology
Child terms with annotated genes: Leukocoria (10); Anisocoria (17); Persistent pupillary membrane (12); Ectopia pupillae (25); Polycoria (2); Abnormal pupil shape (6); Microcoria (4)
